Hyperemia
Mus musculus, Rat Genome Database disease ontology annotations

The presence of an increased amount of blood in a body part or an organ leading to congestion or engorgement of blood vessels. Hyperemia can be due to increase of blood flow into the area (active or arterial), or due to obstruction of outflow of blood from the area (passive or venous).

Identifier: DOID:9009039
Synonyms: Active Hyperemia; Arterial Hyperemia; Hyperemias; Passive Hyperemia; Reactive Hyperemia; Reactive Hyperemias
Parent terms: is a vascular disease
Evidence codes: IMP mutant phenotype; ISO sequence orthology

Genes annotated directly (17):
- Cat (catalase): ISO from CTD PMID:10792963
- Adrb1 (adrenergic receptor, beta 1): ISO from CTD PMID:17345787
- Adipoq (adiponectin, C1Q and collagen domain containing): ISO from CTD PMID:12860835
- Nos2 (nitric oxide synthase 2, inducible): ISO from CTD PMID:12646421
- Ptgs2 (prostaglandin-endoperoxide synthase 2): ISO from CTD PMID:11820457
- Cnr2 (cannabinoid receptor 2): ISO from CTD PMID:27611972
- Ada (adenosine deaminase): ISO from CTD PMID:2502780
- Agt (angiotensinogen): ISO from CTD PMID:15815331
- Bdkrb2 (bradykinin receptor, beta 2): ISO from CTD PMID:11837250
- Adcyap1 (adenylate cyclase activating polypeptide 1): ISO from CTD PMID:8637627
- Kng1 (kininogen 1): ISO from CTD PMID:11837250
- Tac1 (tachykinin 1): ISO from CTD PMID:10564113
- Hrh3 (histamine receptor H3): ISO PMID:15381834
- Il1b (interleukin 1 beta): ISO from CTD PMID:8846404
- Egln1 (egl-9 family hypoxia-inducible factor 1): IMP PMID:18096761
- Nos3 (nitric oxide synthase 3, endothelial cell): ISO PMID:11668050
- Lipc (lipase C, hepatic type): ISO from CTD PMID:16330034
